GO term: carnitine metabolic process, CoA-linked
Species: Mus musculus
Database: Gene Ontology annotations
Description: The chemical reactions and pathways involving carnitine, where metabolism is linked to CoA.
Identifier: GO:0019254
Synonyms: carnitine metabolism, CoA-linked
Parent terms: is a carnitine metabolic process
Aspect: biological process
Evidence codes: IBA biological aspect of ancestor; IEA electronic annotation; IMP mutant phenotype; ISO sequence orthology; ISS sequence or structural similarity

Genes annotated directly (3):
- Acadl (acyl-Coenzyme A dehydrogenase, long-chain): involved in, IMP PMID:9861014; IBA
- Acadm (acyl-Coenzyme A dehydrogenase, medium chain): involved in, IMP PMID:18459129; IEA; ISO
- Crat (carnitine acetyltransferase): involved in, ISS; IBA; IEA; ISO
